Set: PMC1698952__F4
Species: Homo sapiens
Database: Harmonizome dataset PFOCR Pathway Figure Associations 2024
Description: Aspects of PRLR signaling as related to mammary gland function (Pathway Figure Optical Character Recognition, )
Study: PMC1698952
Link: https://pfocr.wikipathways.org/figures/PMC1698952__F4.html
Set type: pathway
Association: protein-pathway associations extracted from figures in published literature
Measurement: association by literature curation

Genes (7):
- SRC (SRC proto-oncogene, non-receptor tyrosine kinase)
- TEC (tec protein tyrosine kinase)
- JAK2 (Janus kinase 2)
- IRS1 (insulin receptor substrate 1)
- GRB2 (growth factor receptor bound protein 2)
- PRL (prolactin)
- PRLR (prolactin receptor)
